Set: contracture
Species: Homo sapiens
Database: Harmonizome dataset GeneRIF Biological Term Annotations
Description: Prolonged shortening of the muscle or other soft tissue around a joint, preventing movement of the joint. (Experimental Factor Ontology, EFO_0003899)
Set type: biological term
Association: gene-biological term associations from literature-supported statements describing functions of genes
Measurement: association by literature curation

Genes (15):
- ACTA2 (actin alpha 2, smooth muscle)
- CCT7 (chaperonin containing TCP1 subunit 7)
- CTNNB1 (catenin beta 1)
- DCN (decorin)
- ECEL1 (endothelin converting enzyme like 1)
- EGF (epidermal growth factor)
- FAM111B (FAM111 trypsin like peptidase B)
- GLE1 (GLE1 RNA export mediator)
- MYH3 (myosin heavy chain 3)
- RNR2 (RNA, ribosomal 45S cluster 2)
- RYR1 (ryanodine receptor 1)
- SERPINH1 (serpin family H member 1)
- TGFB1 (transforming growth factor beta 1)
- TIMP2 (TIMP metallopeptidase inhibitor 2)
- TNFAIP6 (TNF alpha induced protein 6)
